Set: RISC complex assembly
Species: Homo sapiens
Database: Harmonizome dataset GO Biological Process Annotations 2025
Link: http://amigo.geneontology.org/amigo/term/GO:0070922
Set type: biological process
Association: gene-biological process associations from curated gene annotations
Measurement: association by literature curation

Genes (10):
COLEC12 AGO2 AGO1 DICER1 PRKRA AGO3 DHX9 ADAR AGO4 TARBP2
